F-actin capping protein complex
Candida albicans SC5314, Gene Ontology annotations

A heterodimer consisting of alpha and beta subunits that binds to and caps the barbed ends of actin filaments, thereby regulating the polymerization of actin monomers but not severing actin filaments.

Identifier: GO:0008290
Parent terms: is a protein-containing complex; part of actin cytoskeleton
Aspect: cellular component
Evidence codes: IBA biological aspect of ancestor

Genes annotated directly (2):
- CAALFM_C401950WA (F-actin-capping protein subunit beta): part of, IBA
- CAALFM_CR01180WA (uncharacterized protein): part of, IBA
